Organism: Mus musculus
Source: miEAA, miRWalk GO mature

microRNAs (5):
mmu-miR-124-3p mmu-miR-19b-3p mmu-miR-301b-3p mmu-miR-30e-5p mmu-miR-758-3p

microRNA set: GO0030159 receptor signaling complex scaffold activity
